Organism: Gallus gallus
Source: Gene Ontology annotations
Aspect: molecular function
Evidence codes: IBA biological aspect of ancestor; IEA electronic annotation; ISS sequence or structural similarity

Genes annotated directly (2):
- PTGS1: enables, IEA; IBA
- PTGS2: enables, IEA; ISS; IBA

GO term: prostaglandin-endoperoxide synthase activity
Catalysis of the reaction: (5Z,8Z,11Z,14Z)-eicosatetraenoate + AH2 + 2 O2 = A + H2O + prostaglandin H2.
Identifier: GO:0004666
Parent terms: is a oxidoreductase activity, acting on paired donors, with incorporation or reduction of molecular oxygen
